# mannosyl-inositol phosphorylceramide phospholipase activity

Organism: Schizosaccharomyces pombe
Source: Gene Ontology annotations
Aspect: molecular function
Evidence codes: IDA direct assay

Catalysis of the reaction: mannosyl-inositol phosphorylceramide + H2O = C26-phytoceramide + mannosylphosphorylinositol.

Genes annotated directly (1):
- css1 (inositol phosphosphingolipid phospholipase C Css1): enables, IDA PMID:11514435

Identifier: GO:0052714
Parent terms: is a inositol phosphorylceramide phospholipase activity
